Phenotype: Hyperhistidinemia
Species: Homo sapiens
Database: Human Phenotype Ontology gene annotations
Description: The concentration of histidine in the blood circulation is above the upper limit of normal.
Identifier: HP:0010906
Synonyms: Elevated histidine concentration; Elevated histidine level; Elevated histidine level in blood; High blood histidine level; Increased histidine concentration; Increased histidine level
Parent terms: is a Abnormal circulating histidine concentration

Genes with this phenotype in their diseases (1):
- HAL (histidine ammonia-lyase): histidinemia (OMIM:235800, 50/50); Histidinemia (ORPHA:2157, obligate)
